Gene list: trpv2
Species: Homo sapiens
Database: Harmonizome dataset GeneRIF Biological Term Annotations
Description: transient receptor potential cation channel, subfamily V, member 2. This gene encodes an ion channel that is activated by high temperatures above 52 degrees Celsius. The protein may be involved in transduction of high-temperature heat responses in sensory ganglia. It is thought that in other tissues the channel may be activated by stimuli other than heat. [provided by RefSeq, Jul 2008] (NCBI Entrez Gene Database, 51393)
Set type: biological term
Association: gene-biological term associations from literature-supported statements describing functions of genes
Measurement: association by literature curation

Genes (10):
APLN, P2RX3, PIK3CG, PVALB, TRPM8, TRPV1, TRPV2, TRPV3, TRPV4, TRPV5
